Structure: dorsal root ganglion (part 3 of 8)
Species: Mus musculus
Database: Alliance of Genome Resources curated wild-type expression
Identifier: EMAPA:16668
Parent terms: is a spinal ganglion
Child terms with annotated genes: tail dorsal root ganglion (70); cervical dorsal root ganglion (7); thoracic dorsal root ganglion (14); lumbar dorsal root ganglion (42); sacral dorsal root ganglion (1)
Aspect: anatomical structure

Genes expressed here, continued:
- Dscam: (TS22, RNA in situ) PMID:12466854; (TS23, RNA in situ) PMID:25826454; 3 more
- Dscaml1: (TS27, RNA in situ) PMID:25826454; (TS28, RNA in situ) PMID:25826454; 1 more
- Dst: (TS17, RNA in situ) PMID:9242412; (TS15, RNA in situ) PMID:9242412; 10 more
- Dstn: (TS23, RNA in situ) PMID:21267068
- Dtd1: (TS22, RNA in situ) PMID:14681479
- Dtna: (TS19, immunohistochemistry) PMID:15261837; (TS21, immunohistochemistry) PMID:15261837; 1 more
- Dubr: (TS28, RT-PCR) PMID:36417851; (TS24, RT-PCR) PMID:36417851; 3 more
- Dusp1: (TS22, RNA in situ) PMID:14681479
- Dusp10: (TS22, RNA in situ) PMID:14681479
- Dusp14: (TS22, RNA in situ) PMID:14681479
- Dusp16 (dual specificity phosphatase 16): (TS22, RNA in situ) PMID:14681479
- Dusp18: (TS23, RNA in situ) PMID:21267068
- Dusp2: (TS20, RT-PCR) PMID:23665221
- Dusp22: (TS22, RNA in situ) PMID:14681479
- Dusp26: (TS24, RNA in situ) PMID:15226823; (TS23, RNA in situ) PMID:21267068
- Dusp3: (TS20, RT-PCR) PMID:23665221
- Dusp4: (TS20, RT-PCR) PMID:23665221
- Dusp5: (TS20, RT-PCR) PMID:23665221
- Dusp6: (TS20, RT-PCR) PMID:23665221
- Dusp7: (TS22, RNA in situ) PMID:14681479
- Dusp8 (dual specificity phosphatase 8): (TS20, RT-PCR) PMID:23665221
- Dusp9: (TS20, RT-PCR) PMID:23665221; (TS22, RNA in situ) PMID:14681479
- Dvl1: (TS20, RNA in situ) PMID:16487141; (TS23, RNA in situ) PMID:21267068
- Dvl3: (TS20, RNA in situ) PMID:16487141; (TS23, RNA in situ) PMID:21267068; 1 more
- Dync1h1: (TS23, RNA in situ) PMID:21267068
- Dync1i1: (TS17, RNA in situ) PMID:10049579; (TS23, RNA in situ) PMID:21267068; 3 more
- Dync1i2: (TS28, western) PMID:22114287; (TS19, RNA in situ) PMID:10049579; 3 more
- Dynll2: (TS23, RNA in situ) PMID:21267068
- Dynlrb1: (TS23, RNA in situ) PMID:21267068; (TS20, knock-in reporter) PMID:32088381
- Dynlt3: (TS23, RNA in situ) PMID:21267068
- Dyrk1a (dual-specificity tyrosine phosphorylation regulated kinase 1a): (TS22, RNA in situ) PMID:12466854; (TS17, RNA in situ) PMID:12466854
- E030030I06Rik: (TS23, RNA in situ) PMID:21267068
- E2f3: (TS26, RNA in situ) PMID:9376316; (TS20, RNA in situ) PMID:9376316; 2 more
- E2f4: (TS26, RNA in situ) PMID:9376316; (TS22, RNA in situ) PMID:14681479; 2 more
- E2f5: (TS21, RNA in situ) PMID:9376316
- E2f6: (TS22, RNA in situ) PMID:14681479
- E4f1: (TS22, RNA in situ) PMID:14681479
- Eaf2: (TS20, RNA in situ) PMID:14517999
- Ebf1: (TS20, immunohistochemistry) PMID:8756438; (TS18, immunohistochemistry) PMID:8756438; 12 more
- Ebf2: (TS20, RNA in situ) PMID:9211912; (TS17, RNA in situ) PMID:20059953; 4 more
- Ebf3: (TS23, RNA in situ) PMID:21267068; (TS16, knock-in reporter) PMID:24786561; 4 more
- Ece2: (TS21, RNA in situ) PMID:10811845
- Ech1: (TS22, RNA in situ) PMID:14681479
- Echdc1 (enoyl Coenzyme A hydratase domain containing 1): (TS23, RNA in situ) PMID:21267068
- Echdc2: (TS22, RNA in situ) PMID:14681479
- Echs1: (TS22, RNA in situ) PMID:14681479
- Ednrb: (TS19, RNA in situ) PMID:16412618; (TS23, RNA in situ) PMID:21267068; 3 more
- Eef2k: (TS23, RNA in situ) PMID:12213630
- Eeig2: (TS23, RNA in situ) PMID:21267068
- Eepd1: (TS23, RNA in situ) PMID:21267068; (TS21, RT-PCR) PMID:16139508; 3 more
- Efhd1: (TS21, western) PMID:32414840
- Efna1 (ephrin A1): (TS22, RNA in situ) PMID:14681479
- Efna2: (TS22, RNA in situ) PMID:14681479
- Efna3: (TS22, RNA in situ) PMID:14681479
- Efna5 (ephrin A5): (TS19, RNA in situ) PMID:25710467; (TS22, RNA in situ) PMID:14681479
- Efnb1: (TS20, immunohistochemistry) PMID:27035151; (TS20, immunohistochemistry) PMID:11306625; 6 more
- Efnb2: (TS20, RNA in situ) PMID:8808709; (TS20, RNA in situ) PMID:24056079
- Eftud2: (TS17, RNA in situ) PMID:31276534
- Egr2: (TS19, RNA in situ) PMID:15872002; (TS19, RT-PCR) PMID:15872002; 2 more
- Ehhadh: (TS22, RNA in situ) PMID:14681479
- Ehmt2: (TS22, RNA in situ) PMID:14681479
- Eif2b1: (TS23, RNA in situ) PMID:21267068
- Eif2b2: (TS23, RNA in situ) PMID:21267068
- Eif4g3: (TS23, RNA in situ) PMID:21267068
- Eif5: (TS21, RNA in situ) PMID:15618518
- Elavl2: (TS17, RNA in situ) PMID:20059953; (TS19, RNA in situ) PMID:20059953; 2 more
- Elf1: (TS21, RNA in situ) PMID:15618518; (TS22, RNA in situ) PMID:14681479; 1 more
- Elfn1: (TS23, RNA in situ) PMID:21267068
- Elk1: (TS22, RNA in situ) PMID:14681479
- Elk3: (TS22, RNA in situ) PMID:14681479
- Elob: (TS19, RNA in situ) PMID:20059953
- Eloc: (TS23, RNA in situ) PMID:21267068
- Elovl5: (TS22, RNA in situ) PMID:14681479
- Elovl6: (TS22, RNA in situ) PMID:14681479
- Emb: (TS23, RNA in situ) PMID:21267068
- Emcn (endomucin): (TS20, RNA in situ) PMID:19243017
- Eme1 (essential meiotic structure-specific endonuclease 1): (TS21, RT-PCR) PMID:21425081
- Emp1: (TS23, RNA in situ) PMID:10521561; (TS17, immunohistochemistry) PMID:10521561; 3 more
- Emp3: (TS23, northern) PMID:9204931; (TS28, immunohistochemistry) PMID:9204931; 1 more
- Emx1: (TS21, RNA in situ) PMID:15618518; (TS27, RNA in situ) PMID:15618518
- Emx2: (TS27, RNA in situ) PMID:15618518
- En1: (TS20, immunohistochemistry) PMID:19940436
- Enah: (TS20, RNA in situ) PMID:19243017; (TS17, RNA in situ) PMID:10069337
- Enc1: (TS22, RNA in situ) PMID:14681479
- Endod1: (TS24, RNA in situ) PMID:15226823
- Eno1: (TS22, RNA in situ) PMID:17626619; (TS22, RNA in situ) PMID:14681479
- Eno2 (enolase 2, gamma neuronal): (TS22, RNA in situ) PMID:14681479; (TS22, RNA in situ) PMID:17626619; 1 more
- Eno3: (TS22, RNA in situ) PMID:14681479; (TS22, RNA in situ) PMID:17626619
- Enox1: (TS23, RNA in situ) PMID:21267068
- Entpd1: (TS22, RNA in situ) PMID:14681479
- Entpd2: (TS22, RNA in situ) PMID:14681479; (TS23, RNA in situ) PMID:21267068
- Entpd3: (TS22, RNA in situ) PMID:14681479
- Entpd4: (TS22, RNA in situ) PMID:14681479
- Entpd6: (TS22, RNA in situ) PMID:14681479
- Ep300: (TS22, immunohistochemistry) PMID:10610021; (TS20, immunohistochemistry) PMID:10610021
- Epas1: (TS19, RNA in situ) PMID:9178256
- Epb41l4a: (TS23, RNA in situ) PMID:21267068
- Epcip: (TS17, RNA in situ) PMID:12466854
- Epgn: (TS22, immunohistochemistry) PMID:15611079
- Epha5 (Eph receptor A5): (TS20, RNA in situ) PMID:9221918; (TS17, RNA in situ) PMID:9221918; 3 more
- Epha7: (TS22, RNA in situ) PMID:14681479; (TS25, RNA in situ) PMID:8750872
- Epha8: (TS22, RNA in situ) PMID:14681479
- Ephb2: (TS17, RNA in situ) PMID:7947319; (TS22, RNA in situ) PMID:14681479; 4 more
- Ephb3: (TS23, RNA in situ) PMID:21267068
- Ephb6: (TS22, RNA in situ) PMID:14681479
- Ephx1: (TS23, RNA in situ) PMID:21267068; (TS22, RNA in situ) PMID:14681479
- Epo: (TS20, RNA in situ) PMID:19243017
- Eps15: (TS23, RNA in situ) PMID:21267068
- Eps8l3 (EPS8-like 3): (TS22, RNA in situ) PMID:14681479
- Erbb2: (TS18, immunohistochemistry) PMID:17960183; (TS27, immunohistochemistry) PMID:7887448; 3 more
- Erbb3: (TS18, RNA in situ) PMID:17960183; (TS16, RNA in situ) PMID:9342050; 4 more
- Erbb4: (TS24, RT-PCR) PMID:33369884; (TS20, RT-PCR) PMID:33369884; 3 more
- Erc2: (TS23, RNA in situ) PMID:21267068
- Ercc6l: (TS21, RT-PCR) PMID:21425081
- Erf: (TS21, RNA in situ) PMID:15618518
- Erg (ETS transcription factor): (TS17, RNA in situ) PMID:12466854; (TS22, RNA in situ) PMID:14681479
- Erh: (TS22, RNA in situ) PMID:14681479
- Esd: (TS22, RNA in situ) PMID:14681479
- Esf1: (TS20, RNA in situ) PMID:19243017
- Esr1: (TS22, RNA in situ) PMID:14681479; (TS27, RNA in situ) PMID:15618518; 1 more
- Esr2: (TS27, RNA in situ) PMID:15618518
- Esrra: (TS21, RNA in situ) PMID:15618518; (TS17, RNA in situ) PMID:9256346
- Esrrg: (TS27, RNA in situ) PMID:15618518
- Esx1: (TS23, RNA in situ) PMID:21267068; (TS27, RNA in situ) PMID:15618518
- Esyt1: (TS23, RNA in situ) PMID:21267068
- Esyt2: (TS20, knock-in reporter) PMID:25486202; (TS19, knock-in reporter) PMID:25486202
- Etfdh: (TS22, RNA in situ) PMID:14681479
- Etnk1: (TS24, RNA in situ) PMID:15226823; (TS23, RNA in situ) PMID:21267068
- Etos1: (TS23, RNA in situ) PMID:21267068
- Ets1: (TS21, RNA in situ) PMID:15618518; (TS27, RNA in situ) PMID:15618518; 1 more
- Ets2: (TS19, RNA in situ) PMID:12128217; (TS17, RNA in situ) PMID:12466854; 1 more
- Etv1: (TS23, immunohistochemistry) PMID:12741988; (TS23, RNA in situ) PMID:9285689; 6 more
- Etv3: (TS27, RNA in situ) PMID:15618518; (TS21, RNA in situ) PMID:15618518
- Etv4: (TS21, RNA in situ) PMID:17654714; (TS23, RNA in situ) PMID:9285689
- Etv5: (TS28, RT-PCR) PMID:21068328; (TS27, RNA in situ) PMID:15618518; 2 more
- Etv6: (TS22, RNA in situ) PMID:14681479; (TS21, RNA in situ) PMID:15618518; 1 more
- Eva1c (eva-1 homolog C): (TS17, RNA in situ) PMID:12466854; (TS22, RNA in situ) PMID:12466854; 2 more
- Evx1: (TS21, RNA in situ) PMID:15618518; (TS27, RNA in situ) PMID:15618518
- Evx2: (TS23, RNA in situ) PMID:21267068; (TS21, RNA in situ) PMID:15618518; 1 more
- Exd2: (TS23, RNA in situ) PMID:21267068
- Exo1: (TS21, RT-PCR) PMID:21425081
- Exoc4: (TS23, RNA in situ) PMID:21267068
- Exoc6: (TS23, RNA in situ) PMID:21267068
- Extl3: (TS23, RNA in situ) PMID:21267068; (TS20, RNA in situ) PMID:15246697; 2 more
- Eya2: (TS15, knock-in reporter) PMID:33715274; (TS17, knock-in reporter) PMID:33715274; 7 more
- Ezh2: (TS28, western) PMID:38015636; (TS22, RNA in situ) PMID:8861097; 3 more
- Ezr: (TS23, RNA in situ) PMID:21267068
- F2r: (TS24, RNA in situ) PMID:8291612; (TS22, RNA in situ) PMID:8291612; 1 more
- F3: (TS22, immunohistochemistry) PMID:8686734
- Faah: (TS23, RNA in situ) PMID:21267068
- Faap100: (TS23, RNA in situ) PMID:21267068
- Fabp3: (TS22, RNA in situ) PMID:14681479
- Fabp5: (TS23, RNA in situ) PMID:21267068
- Fabp7 (fatty acid binding protein 7, brain): (TS23, RNA in situ) PMID:21267068; (TS19, immunohistochemistry) PMID:7956838; 9 more
- Fads1: (TS22, RNA in situ) PMID:14681479
- Fads3 (fatty acid desaturase 3): (TS23, RNA in situ) PMID:21267068
- Fah: (TS23, RNA in situ) PMID:21267068; (TS22, RNA in situ) PMID:14681479
- Fam114a2: (TS22, RNA in situ) PMID:14681479
- Fam124b: (TS20, immunohistochemistry) PMID:23285124
- Fam171b: (TS23, RNA in situ) PMID:21267068
- Fam180a: (TS23, RNA in situ) PMID:21267068
- Fam181b: (TS15, RNA in situ) PMID:26407640; (TS16, RNA in situ) PMID:26407640; 2 more
- Fam184b: (TS23, RNA in situ) PMID:21267068
- Fam199x: (TS23, RNA in situ) PMID:21267068
- Fam216a (family with sequence similarity 216, member A): (TS23, RNA in situ) PMID:21267068
- Fam241b: (TS23, RNA in situ) PMID:21267068
- Fam89b (family with sequence similarity 89, member B): (TS24, RNA in situ) PMID:10512749
- Fars2 (phenylalanine-tRNA synthetase 2, mitochondrial): (TS22, RNA in situ) PMID:14681479
- Farsa: (TS23, RNA in situ) PMID:21267068; (TS22, RNA in situ) PMID:14681479
- Farsb: (TS23, RNA in situ) PMID:21267068
- Fasn: (TS23, RNA in situ) PMID:21267068; (TS22, RNA in situ) PMID:14681479
- Fastkd5: (TS23, RNA in situ) PMID:21267068
- Fat3: (TS23, RNA in situ) PMID:21267068
- Fblim1: (TS21, RNA in situ) PMID:15618518
- Fbp1: (TS23, RNA in situ) PMID:21267068
- Fbxl15: (TS23, RNA in situ) PMID:21267068
- Fbxl2: (TS23, RNA in situ) PMID:21267068
- Fbxl22: (TS23, RNA in situ) PMID:21267068
- Fbxo21: (TS23, RNA in situ) PMID:21267068
- Fbxo25: (TS23, RNA in situ) PMID:21267068
- Fbxo38: (TS20, RNA in situ) PMID:14729953
- Fbxo45: (TS23, RNA in situ) PMID:21267068
- Fbxo7: (TS23, RNA in situ) PMID:21267068
- Fbxo9: (TS23, RNA in situ) PMID:21267068
- Fcho1: (TS23, RNA in situ) PMID:21267068
- Fdft1 (farnesyl diphosphate farnesyl transferase 1): (TS22, RNA in situ) PMID:14681479; (TS23, RNA in situ) PMID:21267068
- Fdps: (TS22, RNA in situ) PMID:14681479; (TS23, RNA in situ) PMID:21267068
- Fev: (TS27, RNA in situ) PMID:15618518
- Fgd3: (TS23, RNA in situ) PMID:21267068
- Fgd4: (TS23, RNA in situ) PMID:21267068
- Fgd5: (TS21, RNA in situ) PMID:15618518
- Fgf1: (TS22, RNA in situ) PMID:14681479; (TS22, RNA in situ) PMID:16123981; 1 more
- Fgf12: (TS20, RNA in situ) PMID:10644718; (TS22, RNA in situ) PMID:14681479; 1 more
- Fgf13: (TS17, RNA in situ) PMID:9232594; (TS22, RNA in situ) PMID:16123981; 3 more
- Fgf14: (TS22, RNA in situ) PMID:14681479; (TS22, RNA in situ) PMID:17953485
- Fgf17: (TS15, RNA in situ) PMID:9651520
- Fgf18: (TS22, RNA in situ) PMID:14681479; (TS22, RNA in situ) PMID:16123981; 2 more
- Fgf5: (TS22, RNA in situ) PMID:14681479; (TS22, RNA in situ) PMID:16123981
- Fgf8: (TS15, RNA in situ) PMID:9651520
- Fgf9: (TS22, RNA in situ) PMID:14681479
- Fgfbp1: (TS20, immunohistochemistry) PMID:11819092; (TS16, immunohistochemistry) PMID:11819092
- Fgfr1: (TS22, RNA in situ) PMID:16123981; (TS22, RNA in situ) PMID:14681479
- Fh1: (TS22, RNA in situ) PMID:14681479; (TS22, RNA in situ) PMID:17626619
- Fhl1: (TS22, RNA in situ) PMID:14681479; (TS23, RNA in situ) PMID:21267068
- Fhod1: (TS23, RNA in situ) PMID:21267068
- Fig4: (TS23, RNA in situ) PMID:21267068
- Firre: (TS22, RNA in situ) PMID:24463464; (TS23, RNA in situ) PMID:21267068
- Fiz1 (Flt3 interacting zinc finger protein 1): (TS23, RNA in situ) PMID:21267068
- Fjx1: (TS20, RNA in situ) PMID:16145673; (TS22, RNA in situ) PMID:16145673
- Fkbp15: (TS26, RNA in situ) PMID:16756961; (TS23, RNA in situ) PMID:21267068
- Fkbp3: (TS21, RNA in situ) PMID:15908283; (TS22, RNA in situ) PMID:14681479
- Fktn: (TS24, immunohistochemistry) PMID:15351499
- Fli1: (TS22, RNA in situ) PMID:12466854; (TS17, RNA in situ) PMID:12466854
- Flot1: (TS22, RNA in situ) PMID:14681479; (TS23, RNA in situ) PMID:21267068
- Flrt1: (TS18, RNA in situ) PMID:16872596; (TS17, RNA in situ) PMID:18448090; 1 more
- Flrt3: (TS27, northern) PMID:14573547; (TS23, northern) PMID:14573547
- Flywch1 (FLYWCH-type zinc finger 1): (TS23, RNA in situ) PMID:21267068
- Fmn2: (TS17, RNA in situ) PMID:10781961
- Fn1: (TS17, immunohistochemistry) PMID:26845241; (TS19, immunohistochemistry) PMID:26845241; 1 more
- Fnbp1: (TS23, RNA in situ) PMID:21267068
- Fnbp1l: (TS23, RNA in situ) PMID:21267068
- Fosb: (TS27, RNA in situ) PMID:15618518
- Foxa1: (TS21, RNA in situ) PMID:15618518
- Foxa2: (TS27, RNA in situ) PMID:15618518; (TS21, RNA in situ) PMID:15618518
- Foxb2: (TS22, RNA in situ) PMID:14681479
- Foxc1: (TS15, RNA in situ) PMID:20059953; (TS19, RNA in situ) PMID:20059953; 1 more
- Foxc2: (TS22, RNA in situ) PMID:14681479
- Foxd1: (TS22, RNA in situ) PMID:14681479; (TS27, RNA in situ) PMID:15618518; 1 more
- Foxd3: (TS17, immunohistochemistry) PMID:11684651; (TS21, RNA in situ) PMID:15618518; 5 more
- Foxd4: (TS21, RNA in situ) PMID:15618518; (TS27, RNA in situ) PMID:15618518
- Foxe3 (forkhead box E3): (TS22, RNA in situ) PMID:14681479
- Foxg1: (TS21, RNA in situ) PMID:15618518; (TS27, RNA in situ) PMID:15618518
- Foxi1: (TS22, RNA in situ) PMID:14681479
- Foxj2: (TS22, RNA in situ) PMID:14681479
- Foxj3: (TS19, RNA in situ) PMID:15366017; (TS20, RNA in situ) PMID:15366017; 1 more
- Foxk1: (TS27, RNA in situ) PMID:15618518; (TS21, RNA in situ) PMID:15618518
- Foxk2: (TS21, RNA in situ) PMID:15618518
- Foxl1: (TS21, RNA in situ) PMID:15618518; (TS27, RNA in situ) PMID:15618518
- Foxm1: (TS22, RNA in situ) PMID:14681479
- Foxn2: (TS20, RNA in situ) PMID:12351180
- Foxn3 (forkhead box N3): (TS27, RNA in situ) PMID:15618518; (TS21, RNA in situ) PMID:15618518
- Foxo3: (TS22, RNA in situ) PMID:14681479
- Foxo4: (TS27, RNA in situ) PMID:15618518
- Foxo6 (forkhead box O6): (TS22, RNA in situ) PMID:12857750; (TS20, RNA in situ) PMID:12857750
- Foxp4: (TS27, RNA in situ) PMID:15618518
- Foxq1: (TS27, RNA in situ) PMID:15618518; (TS21, RNA in situ) PMID:15618518
- Foxs1: (TS19, knock-in reporter) PMID:15872002
- Frat2: (TS22, RNA in situ) PMID:14681479
- Frmd4a: (TS23, RNA in situ) PMID:21267068
- Frmd5: (TS23, RNA in situ) PMID:21267068
- Frmpd2 (FERM and PDZ domain containing 2): (TS23, RNA in situ) PMID:21267068
- Frmpd4: (TS23, RNA in situ) PMID:21267068
- Frs2: (TS22, immunohistochemistry) PMID:19187780; (TS22, RNA in situ) PMID:15094036
- Frs3: (TS22, RNA in situ) PMID:15094036; (TS19, RNA in situ) PMID:15094036
- Fry: (TS23, RNA in situ) PMID:21267068; (TS20, RNA in situ) PMID:19243017
- Frzb: (TS19, RNA in situ) PMID:9178261
- Fscn1: (TS22, RNA in situ) PMID:15465486; (TS20, RNA in situ) PMID:15465486; 2 more
- Fsd1: (TS23, RNA in situ) PMID:21267068
- Fstl1: (TS24, RNA in situ) PMID:19595790; (TS22, RNA in situ) PMID:19595790; 1 more
- Fstl5: (TS20, RNA in situ) PMID:19026994; (TS17, RNA in situ) PMID:19026994
- Fth1: (TS22, RNA in situ) PMID:14681479
- Ftsj3: (TS23, RNA in situ) PMID:21267068
- Fubp3: (TS22, RNA in situ) PMID:14681479; (TS23, RNA in situ) PMID:21267068
- Fuca2: (TS22, RNA in situ) PMID:14681479; (TS23, RNA in situ) PMID:21267068
- Fus: (TS21, RNA in situ) PMID:12950080
- Fv1: (TS23, RNA in situ) PMID:21267068
- Fxn: (TS28, RNA in situ) PMID:9241270; (TS22, RNA in situ) PMID:9331900; 2 more
- Fyn: (TS19, knock-in reporter) PMID:8058305; (TS22, RNA in situ) PMID:14681479; 1 more
- Fzd3: (TS19, RNA in situ) PMID:18364260; (TS22, RNA in situ) PMID:14681479
- Fzd4: (TS22, RNA in situ) PMID:14681479
- Fzd8: (TS22, RNA in situ) PMID:17953485; (TS22, RNA in situ) PMID:14681479
- G3bp1: (TS22, RNA in situ) PMID:14681479
- Gaa: (TS22, RNA in situ) PMID:14681479
- Gabarapl1: (TS23, RNA in situ) PMID:21267068
- Gabbr1: (TS23, RNA in situ) PMID:21267068
- Gabpa: (TS20, RNA in situ) PMID:15656975; (TS17, RNA in situ) PMID:15656975; 5 more
- Gabpb1: (TS17, RNA in situ) PMID:15656975; (TS20, RNA in situ) PMID:15656975
- Gabrb1: (TS22, RNA in situ) PMID:14681479; (TS22, RNA in situ) PMID:17953485
- Gabrb2 (gamma-aminobutyric acid type A receptor subunit beta 2): (TS22, RNA in situ) PMID:17953485; (TS22, RNA in situ) PMID:14681479
- Gabrg2: (TS23, RNA in situ) PMID:21267068
- Gad2 (glutamic acid decarboxylase 2): (TS22, RNA in situ) PMID:14681479; (TS22, RNA in situ) PMID:17953485; 1 more
- Gadd45a: (TS15, RNA in situ) PMID:21843656; (TS17, RNA in situ) PMID:21843656
- Gadd45g: (TS17, RNA in situ) PMID:21843656; (TS22, RNA in situ) PMID:14681479; 1 more
- Gal: (TS21, RNA in situ) PMID:10803593; (TS26, immunohistochemistry) PMID:8876243; 3 more
- Gale: (TS22, RNA in situ) PMID:14681479
- Galk1: (TS22, RNA in situ) PMID:14681479
- Galnt13: (TS22, RNA in situ) PMID:14681479
- Galnt14: (TS22, RNA in situ) PMID:14681479; (TS23, RNA in situ) PMID:21267068
- Galnt17: (TS23, RNA in situ) PMID:21267068; (TS22, RNA in situ) PMID:14681479
- Galnt18: (TS22, RNA in situ) PMID:14681479
- Galnt9: (TS22, RNA in situ) PMID:14681479; (TS23, RNA in situ) PMID:21267068
- Gan: (TS22, RNA in situ) PMID:14681479
- Ganab: (TS22, RNA in situ) PMID:14681479
- Gap43: (TS17, immunohistochemistry) PMID:8078103; (TS17, immunohistochemistry) PMID:12106019; 13 more
- Gapdh: (TS22, RNA in situ) PMID:14681479; (TS22, RNA in situ) PMID:17626619
- Gapvd1: (TS23, RNA in situ) PMID:21267068
- Garnl3: (TS23, RNA in situ) PMID:21267068
- Gart: (TS22, RNA in situ) PMID:14681479; (TS22, RNA in situ) PMID:12466854; 1 more
- Gas1 (growth arrest specific 1): (TS22, RNA in situ) PMID:11356029; (TS22, RNA in situ) PMID:14681479
- Gas5: (TS22, RNA in situ) PMID:14681479
- Gask1b: (TS21, RNA in situ) PMID:18956345
- Gata1: (TS22, RNA in situ) PMID:14681479
- Gata2: (TS21, RNA in situ) PMID:15618518; (TS22, RNA in situ) PMID:14681479; 1 more
- Gata3: (TS19, RNA in situ) PMID:7956841; (TS21, RNA in situ) PMID:15253936
- Gatd3a: (TS17, RNA in situ) PMID:12466854
- Gba1: (TS24, RNA in situ) PMID:11749048; (TS27, RNA in situ) PMID:11749048; 1 more
- Gba2: (TS23, RNA in situ) PMID:21267068
- Gbgt1: (TS22, RNA in situ) PMID:14681479
- Gbp10: (TS23, RNA in situ) PMID:21267068
- Gbp6: (TS23, RNA in situ) PMID:21267068
- Gbx2: (TS21, RNA in situ) PMID:15618518; (TS27, RNA in situ) PMID:15618518
- Gcat: (TS22, RNA in situ) PMID:14681479
- Gch1: (TS22, RNA in situ) PMID:14681479
- Gck: (TS22, RNA in situ) PMID:17626619
- Gclc: (TS20, immunohistochemistry) PMID:11933164
- Gclm: (TS22, RNA in situ) PMID:14681479; (TS22, RNA in situ) PMID:11933164; 1 more
- Gcnt1: (TS22, RNA in situ) PMID:14681479
- Gcnt2: (TS22, RNA in situ) PMID:14681479; (TS21, RNA in situ) PMID:24105809; 1 more
- Gda: (TS23, RNA in situ) PMID:21267068
- Gdap1: (TS20, RNA in situ) PMID:19243017
- Gdap1l1: (TS23, RNA in situ) PMID:21267068
- Gdap2: (TS23, RNA in situ) PMID:21267068
- Gde1: (TS23, RNA in situ) PMID:21267068
- Gdf11: (TS24, RNA in situ) PMID:10075854; (TS17, RNA in situ) PMID:10075854; 4 more
- Gdf6: (TS23, RNA in situ) PMID:21267068
- Gdi1: (TS23, RNA in situ) PMID:21267068
- Gdi2: (TS22, RNA in situ) PMID:14681479
- Gdpd1 (glycerophosphodiester phosphodiesterase domain containing 1): (TS23, RNA in situ) PMID:21267068
- Gdpd5: (TS23, RNA in situ) PMID:21267068
- Get1: (TS22, RNA in situ) PMID:12466854; (TS23, RNA in situ) PMID:21267068; 1 more
- Get3: (TS23, RNA in situ) PMID:21267068
- Gfap: (TS22, RNA in situ) PMID:14681479; (TS28, immunohistochemistry) PMID:21068328
- Gfi1: (TS20, RNA in situ) PMID:12441305
- Gfm2: (TS23, RNA in situ) PMID:21267068
- Gfra1: (TS24, RNA in situ) PMID:17553423; (TS27, RNA in situ) PMID:17553423; 2 more
- Gfra2: (TS23, RNA in situ) PMID:21267068; (TS20, RNA in situ) PMID:17553423; 3 more
- Gfra3: (TS26, RNA in situ) PMID:10860579; (TS20, RNA in situ) PMID:17553423; 5 more
- Gfra4: (TS24, RNA in situ) PMID:10860579; (TS27, RNA in situ) PMID:10860579; 4 more
- Gfy: (TS23, RNA in situ) PMID:21267068
- Ggt7: (TS22, RNA in situ) PMID:14681479; (TS23, RNA in situ) PMID:21267068
- Ghitm: (TS23, RNA in situ) PMID:21267068; (TS22, RNA in situ) PMID:14681479
- Ghrl: (TS22, RNA in situ) PMID:14681479
- Gigyf1: (TS23, RNA in situ) PMID:21267068
- Gipc1: (TS22, RNA in situ) PMID:10414980
- Gja1: (TS22, RNA in situ) PMID:14681479
- Glb1: (TS22, RNA in situ) PMID:14681479
- Glis1: (TS21, RNA in situ) PMID:15618518
- Glis2: (TS17, RNA in situ) PMID:11262234; (TS15, RNA in situ) PMID:11262234
- Glrb: (TS22, RNA in situ) PMID:14681479
- Glrx2 (glutaredoxin 2): (TS22, RNA in situ) PMID:14681479
- Gls: (TS22, RNA in situ) PMID:14681479
- Gls2: (TS22, RNA in situ) PMID:14681479
- Glud1: (TS22, RNA in situ) PMID:14681479
- Glul: (TS28, immunohistochemistry) PMID:20830809; (TS22, RNA in situ) PMID:14681479
- Gm10340: (TS23, RNA in situ) PMID:21267068
- Gm10419: (TS24, RT-PCR) PMID:36417851; (TS28, RT-PCR) PMID:36417851; 2 more
- Gm12371: (TS27, RT-PCR) PMID:36417851; (TS28, RT-PCR) PMID:36417851; 2 more
- Gm16434: (TS23, RNA in situ) PMID:21267068
- Gm17102: (TS21, RT-PCR) PMID:36417851; (TS27, RT-PCR) PMID:36417851; 2 more
- Gm20186: (TS22, RNA in situ) PMID:14681479
- Gm2824: (TS23, RNA in situ) PMID:21267068
- Gm3099: (TS23, RNA in situ) PMID:21267068
- Gm40264: (TS22, RNA in situ) PMID:28335007
- Gm4425 (predicted gene 4425): (TS23, RNA in situ) PMID:21267068
- Gm4755: (TS23, RNA in situ) PMID:21267068
- Gm5094: (TS23, RNA in situ) PMID:21267068
- Gm5546 (predicted gene 5546): (TS23, RNA in situ) PMID:21267068
- Gm5577: (TS23, RNA in situ) PMID:21267068
- Gm6676: (TS23, RNA in situ) PMID:21267068
- Gm9387: (TS23, RNA in situ) PMID:21267068
- Gmds: (TS22, RNA in situ) PMID:14681479
- Gmppb: (TS22, RNA in situ) PMID:14681479
- Gmpr: (TS22, RNA in situ) PMID:14681479
- Gmpr2: (TS22, RNA in situ) PMID:14681479
- Gmps: (TS22, RNA in situ) PMID:14681479
- Gna14: (TS23, RNA in situ) PMID:21267068
- Gnai1: (TS23, RNA in situ) PMID:21267068
- Gnai2: (TS22, RNA in situ) PMID:14681479
- Gnal: (TS23, RNA in situ) PMID:21267068
- Gnao1 (guanine nucleotide binding protein, alpha O): (TS23, RNA in situ) PMID:21267068; (TS17, immunohistochemistry) PMID:8078103; 2 more
- Gnaz (guanine nucleotide binding protein, alpha z subunit): (TS27, RT-PCR) PMID:9593921; (TS28, RT-PCR) PMID:9593921; 5 more
- Gnb3: (TS23, RNA in situ) PMID:21267068
- Gnb4: (TS23, RNA in situ) PMID:21267068
- Gng2: (TS23, RNA in situ) PMID:21267068
- Gng3: (TS23, RNA in situ) PMID:21267068
- Gnl2: (TS23, RNA in situ) PMID:21267068
- Gnpat: (TS22, RNA in situ) PMID:14681479
- Gns: (TS20, RNA in situ) PMID:20503373; (TS22, RNA in situ) PMID:20503373
- Golga4: (TS22, RNA in situ) PMID:14681479
- Golgb1: (TS28, immunohistochemistry) PMID:19838196
- Got1: (TS22, RNA in situ) PMID:14681479; (TS23, RNA in situ) PMID:21267068
- Got2: (TS22, RNA in situ) PMID:14681479
- Gp1ba: (TS20, RNA in situ) PMID:19243017
- Gpam: (TS22, RNA in situ) PMID:14681479
- Gpatch3: (TS23, RNA in situ) PMID:21267068
- Gpc1: (TS23, RNA in situ) PMID:21267068; (TS21, immunohistochemistry) PMID:9438425
- Gpc2: (TS23, RNA in situ) PMID:21267068
- Gpc6: (TS15, RNA in situ) PMID:17107664; (TS21, RNA in situ) PMID:10480909
- Gpd1l: (TS22, RNA in situ) PMID:14681479; (TS23, RNA in situ) PMID:21267068
- Gpd2: (TS22, RNA in situ) PMID:14681479
- Gphr: (TS23, RNA in situ) PMID:21267068
- Gpi1: (TS22, RNA in situ) PMID:14681479; (TS22, RNA in situ) PMID:17626619
- Gpr101: (TS22, RNA in situ) PMID:14681479
- Gpr137: (TS23, RNA in situ) PMID:21267068
- Gpr151: (TS22, RNA in situ) PMID:15111018
- Gpr161: (TS23, RNA in situ) PMID:23332756
- Gpr162: (TS23, RNA in situ) PMID:21267068
- Gpr173: (TS23, RNA in situ) PMID:21267068
- Gpr85: (TS26, RNA in situ) PMID:15018813; (TS24, RNA in situ) PMID:15018813
- Gprin1: (TS16, RNA in situ) PMID:18729205; (TS23, RNA in situ) PMID:18729205; 3 more
- Gpsm1: (TS23, RNA in situ) PMID:21267068
- Gpsm2: (TS20, RNA in situ) PMID:12571286
- Gpx1: (TS22, RNA in situ) PMID:14681479
- Gpx3: (TS22, RNA in situ) PMID:14681479; (TS26, RNA in situ) PMID:21948268
- Gpx4: (TS22, RNA in situ) PMID:14681479
- Gpx6: (TS22, RNA in situ) PMID:14681479
- Gpx8 (glutathione peroxidase 8 (putative)): (TS22, RNA in situ) PMID:14681479
- Gramd4: (TS23, RNA in situ) PMID:21267068
- Grb14: (TS23, RNA in situ) PMID:21267068
- Grb2: (TS27, RNA in situ) PMID:7689150; (TS24, RNA in situ) PMID:7689150
- Grhl1: (TS21, RNA in situ) PMID:15618518
- Gria2 (glutamate receptor, ionotropic, AMPA2 (alpha 2)): (TS23, RNA in situ) PMID:21267068
- Gria4: (TS23, RNA in situ) PMID:21267068
- Grik1: (TS22, RNA in situ) PMID:14681479
- Grik5: (TS23, RNA in situ) PMID:21267068
- Grin1: (TS22, RNA in situ) PMID:17953485; (TS22, RNA in situ) PMID:14681479; 1 more
- Gripap1: (TS23, RNA in situ) PMID:21267068
- Grk2: (TS19, RNA in situ) PMID:11044616
- Grk3: (TS23, RNA in situ) PMID:21267068
- Grm3: (TS22, RNA in situ) PMID:14681479; (TS22, RNA in situ) PMID:17953485
- Grm4: (TS23, RNA in situ) PMID:21267068
- Grm8: (TS24, RNA in situ) PMID:7722646; (TS23, RNA in situ) PMID:21267068
- Grn (granulin): (TS24, RNA in situ) PMID:12889069
- Gsc: (TS20, immunohistochemistry) PMID:24290375
- Gsk3b: (TS20, RNA in situ) PMID:19243017; (TS23, RNA in situ) PMID:21267068
- Gsn: (TS22, RNA in situ) PMID:14681479
- Gss: (TS22, RNA in situ) PMID:14681479
- Gsta2: (TS22, RNA in situ) PMID:14681479
- Gsta4: (TS22, RNA in situ) PMID:14681479
- Gstm2: (TS22, RNA in situ) PMID:14681479
- Gstm5: (TS23, RNA in situ) PMID:21267068; (TS22, RNA in situ) PMID:14681479
- Gstp1 (glutathione S-transferase, pi 1): (TS22, RNA in situ) PMID:14681479
- Gstp2 (glutathione S-transferase, pi 2): (TS22, RNA in situ) PMID:14681479
- Gstt1: (TS22, RNA in situ) PMID:14681479
- Gstz1: (TS22, RNA in situ) PMID:14681479
- Gsx1: (TS27, RNA in situ) PMID:15618518; (TS21, RNA in situ) PMID:15618518; 1 more
- Gtf2e1: (TS22, RNA in situ) PMID:14681479
- Gtf2h2: (TS22, RNA in situ) PMID:14681479
- Gtf2h5: (TS23, RNA in situ) PMID:21267068
- Gtf2i: (TS27, RNA in situ) PMID:15618518
- Gtf2ird1: (TS17, immunohistochemistry) PMID:12971990; (TS19, immunohistochemistry) PMID:12971990; 10 more
- Gtf3a: (TS23, RNA in situ) PMID:21267068
- Gtf3c2 (general transcription factor IIIC, polypeptide 2, beta): (TS22, RNA in situ) PMID:14681479
- Guca2a (guanylate cyclase activator 2a (guanylin)): (TS23, RNA in situ) PMID:21267068
- Gucy1a1: (TS22, RNA in situ) PMID:14681479
- Gucy1a2: (TS22, RNA in situ) PMID:14681479
- Gucy2e (guanylate cyclase 2e): (TS20, RT-PCR) PMID:17954614
- Guk1: (TS22, RNA in situ) PMID:14681479
- Gyg1: (TS22, RNA in situ) PMID:14681479
- Gys1: (TS22, RNA in situ) PMID:14681479
- Gzmn: (TS23, RNA in situ) PMID:21267068
- H13: (TS19, RNA in situ) PMID:12972007; (TS22, RNA in situ) PMID:12972007
- H2bc4 (H2B clustered histone 4): (TS17, RNA in situ) PMID:12466854; (TS22, RNA in situ) PMID:14681479
- Hacd1 (3-hydroxyacyl-CoA dehydratase 1): (TS19, RNA in situ) PMID:10644438
- Hadha (hydroxyacyl-CoA dehydrogenase trifunctional multienzyme complex subunit alpha): (TS22, RNA in situ) PMID:14681479
- Hagh: (TS22, RNA in situ) PMID:14681479
- Haghl: (TS22, RNA in situ) PMID:14681479
